regulation of cellular response to oxidative stress (GO:1900407)
Rattus norvegicus, miEAA, GO Annotations indirect mature

microRNAs (1):
rno-miR-34a-5p
